Pulmonary edema of mountaineers
Homo sapiens, Enrichr library Rare Diseases AutoRIF ARCHS4 Predictions

Set type: genes associated with a disease
Resource: https://amp.pharm.mssm.edu/geneshot/

Genes (200):
PCK1 OTC IGF2R CYP2C18 ABCC6 NR1I2 UGT2B10 C9 APOH MOGS APOA5 SERPINA4 KNG1 ASGR1 PROC SERPINA7 SLC38A3 SELENOP ARHGEF10L C4BPA OAF TPCN1 SERPINC1 CYP2E1 HPD
SERPINA3 PLXND1 BCL3 C2orf72 KIF1C LRG1 CTDSP1 ACSM5 ADH1B ALDH4A1 SEC16B SLC39A14 CP C3P1 F11 SERPINF2 MVP GYS2 AMBP PAH MST1P2 G6PC1 HNMT MST1 ALB
AGFG2 VNN1 FGG C8B A2M MBL2 HSD17B6 ADH6 TBC1D2B SLC25A47 TDO2 APOC2 CFI SERPING1 FTCD NR1H4 UGT1A4 GLUD1 MGAT4B ENG RPS6KA3 HGFAC KHNYN ASGR2 FCGRT
ANGPTL3 ITIH4 H6PD AOX1 OGFR ITIH3 SEMA4G ACAA1 AGXT SLC2A2 SLC22A1 PXDC1 MTND4P20 NUCB1 GAA TNS3 C2 A1CF ABCG8 TMBIM1 BAAT C3 ITIH1 TMEM127 ITIH2
APOC3 SERPINA5 TOM1 APOC1 FGB IL13RA1 AGT HPN ZSWIM8 INF2 CFHR5 C1RL ACOX2 AFM CPB2 GLYCTK SERPIND1 AKR1C4 SPSB1 C6 APOA2 TJP2 CYP4A11 SLC28A1 PC
RRBP1 HNF4A C8A TGFBR2 SERPINA1 AHSG F13B CFHR2 TF CYP2C9 TGOLN2 ORM1 POR SLCO2B1 SDF4 CFH MGAT1 DPYS PCK2 SMLR1 F2 F7 SLCO1B1 UGT2B7 FMO5
CYP4F2 LRP5 BHMT2 PRODH2 RP5-966M1.6 FGL1 SNTB1 HGD ANG PLG F9 GCKR MAT1A MLXIPL ADH1A RXRA LAMP1 GJB1 ORM2 C1S C5 APCS VTN CYP2C8 FURIN
HPX ARG1 CFB C4A UGT2B4 APOC4-APOC2 F5 CYP27A1 OSGIN1 ATRN SLC12A4 NID1 RP11-903H12.5 TNIP1 LRP10 FGA C4B EPHX1 HAO1 SAA4 HPR PCSK6 ENTPD5 ABCC2 CEBPB
